Organism: Homo sapiens
Source: Harmonizome dataset InterPro Predicted Protein Domain Annotations
Set type: protein domain
Association: protein-protein domain associations by sequence similarity to domain signatures
Measurement: association by computational motif search

Genes (79):
ATP8A1 ATP1A1 ATP1A4 ATP2A1 ATP7B PSPH NT5C3B ATP2B2 PHOSPHO2 PHOSPHO1 CTDNEP1 NT5DC1 PITPNM3 NT5C2 PITPNM1 ATP2A2 NT5C3A ATP8B3 NT5DC4 PGP LPIN3 PMM2 CTDSPL2 LPIN2 ATP2B4
ATP11C HDHD2 ATP8B4 LHPP CTDSPL ATP2C1 EPHX2 PUDP NANP HDHD5 CTDSP2 ATP2C2 CTDSP1 ATP1A3 ATP10D ATP13A5 TIMM50 ENOPH1 NT5C ATP1A2 ATP8B1 PITPNM2 NT5DC2 ATP9B ATP11B
ATP2B1 UBLCP1 EYA2 ATP13A2 MDP1 ATP8A2 ATP4A ATP2A3 PNKP ATP13A4 LPIN1 ATP11A ATP13A3 ATP9A ATP10A ATP8B2 PDXP ATP10B CTDP1 CMAS HDHD3 ACAD10 NT5DC3 ATP13A1 ATP7A
ATP2B3 PMM1 ATP12A NT5M

Gene set: HAD-like domain
Link: https://www.ebi.ac.uk/interpro/entry/IPR023214
